Organism: Mus musculus
Source: Enrichr library miRTarBase 2017
Set type: experimentally supported targets of a microRNA
Resource: http://mirtarbase.mbc.nctu.edu.tw/

Genes (13):
- Armc2 (armadillo repeat containing 2)
- Btaf1 (B-TFIID TATA-box binding protein associated factor 1)
- Cep170b (centrosomal protein 170B)
- Efna5 (ephrin A5)
- Gas2l3 (growth arrest-specific 2 like 3)
- KIAA1549L
- Matcap1 (microtubule associated tyrosine carboxypeptidase 1)
- Nup133 (nucleoporin 133)
- Pbxip1 (pre B cell leukemia transcription factor interacting protein 1)
- Rasa2 (RAS p21 protein activator 2)
- Slc25a5 (solute carrier family 25 (mitochondrial carrier, adenine nucleotide translocator), member 5)
- Trak1 (trafficking protein, kinesin binding 1)
- Xpo7 (exportin 7)

Set: mmu-miR-762
